Organism: Homo sapiens
Source: miEAA, miRTarBase mature

microRNAs (2):
hsa-miR-92a-3p, hsa-miR-16-5p

microRNA set: RRP9
